Relations of Homo sapiens TMEM259 in curated interaction databases, through Pathway Commons

TMEM259 interacts with ABHD14A (BioGRID) [PMID 33961781]; ADRB2 (IntAct/BioGRID) [PMID 23798571, 28298427]; ANKRD46 (BioGRID) [PMID 33961781]; APOA2 (BioGRID) [PMID 33961781]; APOC3 (BioGRID) [PMID 33961781]; APOC4 (BioGRID) [PMID 33961781]; ARSL (IntAct/HPRD) [PMID 16169070]; ASPH (BioGRID) [PMID 33961781]; ATP1B1 (BioGRID) [PMID 33961781]; ATP1B3 (BioGRID) [PMID 26186194, 32738194]; ATP6V0C (BioGRID) [PMID 33961781]; B3GALT2 (IntAct/BioGRID) [PMID 26186194, 28514442, 33961781]; B3GAT3 (BioGRID) [PMID 33961781]; BCL2 (BioGRID) [PMID 33961781]; BCL2L1 (BioGRID) [PMID 33961781]; C5AR1 (BioGRID) [PMID 33961781]; C8orf74 (BioGRID) [PMID 26186194]; CANX (IntAct/BioGRID) [PMID 29568061, 32738194]; CCKBR (BioGRID) [PMID 33961781]; CD3E (BioGRID) [PMID 33961781]; CLSTN1 (BioGRID) [PMID 33961781]; CMKLR1 (BioGRID) [PMID 33961781]; CNR2 (IntAct/BioGRID) [PMID 31616248]; COPE (BioGRID) [PMID 32738194]; CYP51A1 (BioGRID) [PMID 32738194].
TMEM259 interacts with DIPK1A (BioGRID) [PMID 33961781]; DNAAF3 (BioGRID) [PMID 32738194]; EDEM1 (BioGRID) [PMID 32423001]; EMC6 (BioGRID) [PMID 33961781]; EMD (BioGRID) [PMID 32738194]; ENTREP1 (BioGRID) [PMID 26186194]; ERLIN1 (BioGRID) [PMID 32738194]; ERLIN2 (IntAct/BioGRID) [PMID 22119785, 32738194]; EXTL3 (BioGRID) [PMID 33961781]; GPR173 (BioGRID) [PMID 33961781]; GPR182 (BioGRID) [PMID 33961781]; GPR21 (IntAct/BioGRID) [PMID 28514442]; GPR27 (BioGRID) [PMID 33961781]; GPR88 (BioGRID) [PMID 33961781]; HLA-DQA1 (BioGRID) [PMID 33961781]; HNRNPH1 (BioGRID) [PMID 26760575]; LHFPL1 (BioGRID) [PMID 33961781]; LHFPL5 (BioGRID) [PMID 33961781]; LMBR1L (BioGRID) [PMID 31073040]; MS4A15 (BioGRID) [PMID 33961781]; OR4N2 (BioGRID) [PMID 33961781]; OR6T1 (BioGRID) [PMID 33961781]; OTULINL (BioGRID) [PMID 31056421]; P2RX2 (BioGRID) [PMID 33961781]; P2RY2 (BioGRID) [PMID 33961781].
TMEM259 interacts with PCLAF (BioGRID) [PMID 32738194]; PLOD3 (IntAct/BioGRID) [PMID 30021884]; PLPPR2 (BioGRID) [PMID 33961781]; PTAFR (BioGRID) [PMID 33961781]; RNF185 (IntAct/BioGRID) [PMID 28514442, 32614325, 32738194, 33961781]; RNF5 (BioGRID) [PMID 33961781]; RPS15A (BioGRID) [PMID 32738194]; S1PR1 (BioGRID) [PMID 33961781]; S1PR4 (BioGRID) [PMID 33961781]; SCGB1D2 (IntAct/BioGRID) [PMID 28514442]; SLC15A3 (IntAct/BioGRID) [PMID 30833792]; SLC25A3 (BioGRID) [PMID 33961781]; SLC35C1 (BioGRID) [PMID 33961781]; SMIM43 (BioGRID) [PMID 26186194]; SPSB2 (BioGRID) [PMID 33961781]; SPSB4 (BioGRID) [PMID 33961781]; SRPRB (BioGRID) [PMID 26186194, 32738194, 33961781]; SSTR1 (BioGRID) [PMID 33961781]; ST3GAL5 (IntAct/BioGRID) [PMID 26186194, 28514442, 33961781]; STING1 (IntAct/BioGRID) [PMID 21903422]; STYK1 (IntAct/BioGRID) [PMID 32707033, 33961781, 35384245]; TGOLN2 (BioGRID) [PMID 35696571]; TLCD3A (BioGRID) [PMID 33961781]; TMCO3 (IntAct/BioGRID) [PMID 28514442]; TMEM106B (BioGRID) [PMID 33545068].
TMEM259 interacts with TMEM199 (IntAct/BioGRID) [PMID 28514442, 33961781]; TMEM223 (BioGRID) [PMID 33961781]; TMUB1 (BioGRID) [PMID 32738194, 35961308]; TMUB2 (IntAct/BioGRID) [PMID 28514442, 32738194, 33961781]; TNF (BioGRID) [PMID 26186194]; TNFRSF19 (IntAct/BioGRID) [PMID 28514442, 33961781]; TNFSF18 (BioGRID) [PMID 33961781]; TOP3B (BioGRID) [PMID 35748872]; TRIM4 (BioGRID) [PMID 32738194]; TRIM67 (BioGRID) [PMID 36215168]; TSPAN16 (BioGRID) [PMID 33961781]; TYROBP (BioGRID) [PMID 33961781]; VOPP1 (BioGRID) [PMID 33961781]; YIPF3 (IntAct/BioGRID) [PMID 28514442, 33961781]; ZDHHC7 (BioGRID) [PMID 26186194].